D-serine biosynthetic process
Arabidopsis thaliana, Gene Ontology annotations

The chemical reactions and pathways resulting in the formation of D-serine, the D-enantiomer of serine, i.e. (2R)-2-amino-3-hydroxypropanoic acid. D-serine is often formed by racemization of L-serine.

Identifier: GO:0070179
Synonyms: D-serine anabolism; D-serine biosynthesis; D-serine formation; D-serine synthesis
Parent terms: is a amino acid biosynthetic process; is a non-proteinogenic amino acid biosynthetic process
Aspect: biological process
Evidence codes: IBA biological aspect of ancestor; IDA direct assay

Genes annotated directly (2):
- AT5G04120 (Phosphoglycerate mutase family protein): acts upstream of or within, IDA PMID:22337887
- SR (serine racemase): involved in, IBA
